# Cerebral infarct

Organism: Homo sapiens
Source: Human Phenotype Ontology gene annotations

A necrotic lesion in the cerebrum resulting from a sudden insufficiency of arterial or venous blood supply due to emboli, thrombi or mechanical factors.

Genes with this phenotype in their diseases (5):
- ADA2 (adenosine deaminase 2): Sneddon syndrome (ORPHA:820, frequent)
- COQ4 (coenzyme Q4): neonatal encephalomyopathy-cardiomyopathy-respiratory distress syndrome (OMIM:616276, 2/3)
- CTSA (cathepsin A): brain small vessel disease 6 with leukoencephalopathy (OMIM:621394, 1/1)
- POLG (DNA polymerase gamma, catalytic subunit): Spinocerebellar ataxia with epilepsy (ORPHA:254881, frequent)
- TBK1 (TANK binding kinase 1): autoinflammation with arthritis and vasculitis (OMIM:620880, 1/1)

Further genes annotated to more specific terms (41):
- ENG (endoglin)
- ACTA2 (actin alpha 2, smooth muscle)
- MYH11 (myosin heavy chain 11)
- SLC2A10 (solute carrier family 2 member 10)
- NAGA (alpha-N-acetylgalactosaminidase)
- NPPA (natriuretic peptide A)
- SMAD3 (SMAD family member 3)
- ELN (elastin)
- MFAP5 (microfibril associated protein 5)
- COLGALT1 (collagen beta(1-O)galactosyltransferase 1)
- SMARCAL1 (SNF2 related chromatin remodeling annealing helicase 1)
- NOTCH3 (notch receptor 3)
- MYLK (myosin light chain kinase)
- HBB (hemoglobin subunit beta)
- HTRA1 (HtrA serine peptidase 1)
- ARHGEF15 (Rho guanine nucleotide exchange factor 15)
- GUCY1A1 (guanylate cyclase 1 soluble subunit alpha 1)
- MAT2A (methionine adenosyltransferase 2A)
- TGFBR1 (transforming growth factor beta receptor 1)
- NOS3 (nitric oxide synthase 3)
- HEY2 (hes related family bHLH transcription factor with YRPW motif 2)
- FOXE3 (forkhead box E3)
- COL4A1 (collagen type IV alpha 1 chain)
- SMAD2 (SMAD family member 2)
- SCN5A (sodium voltage-gated channel alpha subunit 5)
- FBN1 (fibrillin 1)
- GNB2 (G protein subunit beta 2)
- LOX (lysyl oxidase)
- TGFBR2 (transforming growth factor beta receptor 2)
- THSD4 (thrombospondin type 1 domain containing 4)
- EFEMP2 (EGF-like fibulin extracellular matrix protein 2)
- SON (SON DNA and RNA binding protein)
- JAK2 (Janus kinase 2)
- TGFB3 (transforming growth factor beta 3)
- PIK3C2A (phosphatidylinositol-4-phosphate 3-kinase catalytic subunit type 2 alpha)
- BRCC3 (BRCA1/BRCA2-containing complex subunit 3)
- SMAD4 (SMAD family member 4)
- NIT1 (nitrilase 1)
- PRKG1 (protein kinase cGMP-dependent 1)
- TGFB2 (transforming growth factor beta 2)
- ACVRL1 (activin A receptor like type 1)

Identifier: HP:0025722
Parent terms: is a Abnormal cerebral morphology
Child terms with annotated genes: Ischemic stroke (42)
